microRNA set: negative regulation of Ras protein signal transduction
Species: Homo sapiens
Database: miEAA, miRPathDB GO Biological process mature

microRNAs (7):
hsa-miR-101-3p, hsa-miR-1255a, hsa-miR-1255b-5p, hsa-miR-139-5p, hsa-miR-144-5p, hsa-miR-203a-3p, hsa-miR-31-5p
